Organism: Drosophila melanogaster
Source: Alliance of Genome Resources disease annotations
Evidence codes: IEA electronic annotation

Associated genes (5):
- rpk (ripped pocket): implicated via orthology, IEA based on deg-1 (Cel)
- para (paralytic): implicated via orthology, IEA based on SCN4A (Hsa), Scn4a (Mmu)
- Ca-alpha1D (Ca[2+]-channel protein alpha[[1]] subunit D): implicated via orthology, IEA based on CACNA1S (Hsa), Cacna1s (Mmu)
- ppk26 (pickpocket 26): implicated via orthology, IEA based on deg-1 (Cel)
- betaTub85D (beta-Tubulin at 85D): implicated via orthology, IEA based on mec-7 (Cel)

Disease: hypokalemic periodic paralysis
An autosomal dominant familial disorder characterized by recurrent episodes of skeletal muscle weakness associated with falls in serum potassium levels. The condition usually presents in the first or second decade of life with attacks of trunk and leg paresis during sleep or shortly after awakening. Symptoms may persist for hours to days and generally are precipitated by exercise or a meal high in carbohydrates. (Adams et al., Principles of Neurology, 6th ed, p1483)
Identifier: DOID:14452
Synonyms: familial hypokalemic periodic paralysis; familial periodic paralysis; HOKPP; HYPOKPP; HYPOPP; Periodic Paralysis- Hypokalemics
Parent terms: is a familial periodic paralysis
